Abnormality of the sternum
Homo sapiens, Enrichr library DisGeNET

Set type: genes associated with a disease
Resource: https://www.disgenet.org

Genes (29):
ABCC6, CEP120, COL2A1, DYNC2H1, DYNC2I1, DYNC2I2, DYNC2LI1, FBN1, HOXD13, IFT140, IFT172, IFT80, LZTR1, MAP2K2, MED12, PIEZO2, PTCH1, PTCH2, RAF1, RIN2, RIT1, SMAD3, SOS1, SUFU, SYNGAP1,
TGFB2, TGFBR2, TTC21B, WDR19
